Mitochondrial Respiratory Chain Deficiencies
Homo sapiens, Enrichr library DisGeNET

Set type: genes associated with a disease
Resource: https://www.disgenet.org

Genes (39):
AARS2, ATP5F1A, CDKN1A, DGUOK, ECHS1, FARS2, FBXL4, FOXRED1, GDF15, GFER, GH1, HSD17B6, HSPA14, HSPD1, MAP3K8, MFN2, MGME1, MMUT, MPV17, MT-TS2, MTFMT, MTO1, NOL3, NOS2, NUBPL,
PNPT1, POLG, PPRC1, RARS2, ROS1, SCO1, SOD2, SPG7, SULT1E1, TACO1, TRMT5, TRMU, TRS-AGA2-3, TXNRD1
